Magnetospirillum gryphiswaldense MSR-1: curated Gene Ontology annotations
Source: UniProt-GOA
Evidence codes: EXP inferred from experiment; IDA direct assay; IMP mutant phenotype; IPI physical interaction; ISS sequence or structural similarity

magnetosome assembly (biological process, GO:0140923)
- mamJ (Magnetosome-associated protein MamJ): involved in, IMP PMID:16299495
- mamA (Magnetosome protein MamA): involved in, IMP PMID:24816605
- mamK (Actin-like protein MamK): involved in, IMP PMID:20487281

ATP hydrolysis activity (molecular function, GO:0016887)
- mamK: enables, EXP PMID:22586444
- ftsZ-like (FtsZ-like protein): enables, EXP PMID:20023033

GTPase activity (molecular function, GO:0003924)
- ftsZ-like: enables, EXP PMID:20023033

identical protein binding (molecular function, GO:0042802)
- mamA: enables, IPI with UniProtKB:Q93DY9 PMID:21784982

serine-type endopeptidase activity (molecular function, GO:0004252)
- mamE (Magnetosome formation protease MamE): enables, ISS

cytoplasm (cellular component, GO:0005737)
- mamU (Putative lipid kinase MamU): located in, ISS
- ftsZ (Cell division protein FtsZ): located in, IDA PMID:24272781
- ftsZ-like: located in, IDA PMID:24272781; located in, EXP PMID:30367002

cytoskeleton (cellular component, GO:0005856)
- mamK: located in, IDA PMID:17601786

magnetosome (cellular component, GO:0110143)
- mamJ: located in, IDA PMID:14766587
- mamA: located in, IDA PMID:11571158
- mamR (Magnetosome protein MamR): located in, IDA PMID:14766587

magnetosome lumen (cellular component, GO:0110145)
- mms6 (Magnetite biomineralization protein Mms6): located in, IDA PMID:14766587

magnetosome membrane (cellular component, GO:0110146)
- mamZ (Magnetosome protein MamZ): located in, ISS
- mamC (Magnetosome protein MamC): located in, IDA PMID:11571158; located in, EXP PMID:14766587; located in, EXP PMID:18539817
- mms5 (Magnetosome protein Mms5): located in, ISS
- mamS (Magnetosome protein MamS): located in, IMP PMID:24816605
- mamD (Magnetosome protein MamD): located in, IDA PMID:11571158; located in, EXP PMID:14766587; located in, EXP PMID:29243866
- mms6: located in, EXP PMID:14766587
- mamI (Magnetosome protein MamI): located in, EXP PMID:27286560; located in, ISS
- mamE: located in, IDA PMID:11571158; located in, EXP PMID:14766587
- mamM (Magnetosome protein MamM): located in, IDA PMID:14766587; located in, EXP PMID:22007638
- mamL (Magnetosome protein MamL): located in, IDA PMID:27286560
- mamG (Magnetosome protein MamG): located in, IDA PMID:18539817
- mamY (Liposome tubulation protein MamY): located in, ISS
- mamQ (Magnetosome protein MamQ): located in, IDA PMID:14766587; located in, EXP PMID:27286560
- mamN (Magnetosome protein MamN): located in, IDA PMID:14766587
- mamF (Magnetosome protein MamF): located in, IDA PMID:14766587; located in, EXP PMID:18539817
- mm22 (Magnetosome membrane protein 22): located in, IDA PMID:14766587
- mamO (Probable membrane transporter protein MamO): located in, IDA PMID:14766587
- mamX (Magnetosome protein MamX): located in, IMP PMID:23889511
- mmsF (Magnetosome protein MmsF): located in, ISS
- mamA: located in, EXP PMID:11571158; located in, EXP PMID:14766587
- mamB (Magnetosome protein MamB): located in, IDA PMID:11571158; located in, EXP PMID:22007638; located in, EXP PMID:14766587
- mamT (Magnetosome protein MamT): located in, IDA PMID:14766587
- mamH (Magnetosome protein MamH): located in, ISS

plasma membrane (cellular component, GO:0005886)
- mamQ: located in, EXP PMID:27286560
- mamP (Multi-heme protein MamP): located in, ISS
